Disease: enterokinase deficiency
Species: Xenopus laevis
Database: Alliance of Genome Resources disease annotations
Description: An intestinal disease characterized by early-onset failure to thrive, edema, hypoproteinemia, diarrhea and fat malabsorption that has material basis in homozygous or compound heterozygous mutation in the TMPRSS15 gene on chromosome 21q21.1.
Identifier: DOID:0111667
Synonyms: congenital enterokinase deficiency; congenital enteropathy due to enteropeptidase deficiency; deficiency of enteropeptidase; enteropeptidase deficiency; TMPRSS15-RELATED CONDITION; TMPRSS15-RELATED DISORDERS
Parent terms: is a autosomal recessive disease; is a intestinal disease; is a inherited metabolic disorder
Evidence codes: IEA electronic annotation

Associated genes (2):
- tmprss15.L (transmembrane serine protease 15 L homeolog): implicated via orthology, IEA based on TMPRSS15 (Hsa)
- tmprss15.S (transmembrane serine protease 15 S homeolog): implicated via orthology, IEA based on TMPRSS15 (Hsa)
